Organism: Homo sapiens
Source: Human Protein Atlas

Genes (257):
CTNNBIP1, DESI2, CCDC85B, ADIPOR2, TGFB1, STK11, PABIR2, ANKLE2, TAFAZZIN, IGFBP6, RAB28, CCL4L2, PPP4R2, TIPE1, ANTKMT, GAS2L1, SYNE2, CAMK1, GALNT6, BORCS6, PKP2, ARHGAP10, LPCAT2, LAMP1, PANK4,
CCDC121, UBE2S, FAM219A, DHX32, TBC1D1, TXNDC11, CYBA, SLC61A1, SMC5, GTF2IRD2B, NUDT4B, LCP2, PDF, TNIP2, CDK8, ARID5A, DENND1B, CAMK1D, ZFP36L2, RNF115, GPR82, FAM168B, HES1, PPP4C, SUOX,
DPY19L3, TMEM102, NAA35, YKT6, CCDC30, SPG7, FBXL12, CHKA, NOMO3, LYL1, R3HCC1, PTPRA, RUFY2, SEC24D, ZNF263, DBF4B, HES6, CYB561D2, TIGD3, SLC29A1, SSH1, ELAVL1, CIDEB, PHTF1, SH3BP1,
CXXC1, LMO4, APOBEC3C, TMEM70, VASP, SLC25A1, HP1BP3, ZNF699, ENSA, BOD1, EPS8L1, DEAF1, SLC75A1, CPNE2, PPP2R5B, NCOA6, HNRNPUL1, ADGRE1, FHL3, ZNF264, AC213203.2, ZNF428, LRRFIP2, STUB1, NCAPD3,
OMA1, YY1, ID2, NAPG, G2E3, LRRC75B, PHF23, RXRB, RAB40C, TOMM40, GTF2E2, GSK3B, JTB, RPIA, WDTC1, SFMBT1, TRAPPC4, TERF2IP, SMARCA2, SRP68, SEC63, VPS26B, BAG1, SCRN2, RALGAPB,
NUDT18, TRIB1, ALKBH5, PWWP3A, CLTB, NPHP3-ACAD11, ASCL2, FAM219B, NBPF1, SEMA4F, KMT5B, PRR5L, PTGR3, DTNB, RHOBTB3, RAB4A, SDF4, RNF167, UBALD1, EIF2B5, NEDD1, LCORL, GUK1, TOX2, SART1,
BRD9, SHARPIN, TMUB1, SLC52A2, AMDHD1, GDI1, PLAC9, TTI2, MUS81, SF3A2, BRD10, AKT1, ARPP19, ARMC10, ATPAF1, LNX2, ASB16, ACTL10, MBD1, SPDYE16, ZNF470, PELP1, METTL15, MED7, DUS2,
LARP7, RAB5B, PPAN, TMEM185A, IGFBP7, RNF11, GFOD1, ENSG00000290183, TMEM183A, PCBP1, KRT10, ZDHHC13, GOLPH3, REST, CMTM8, CBR4, TSLIG3C, MMP24OS, ZMAT3, SLC7A6OS, SLC10A1, PDLIM2, SPAG1, KLHL15, CTDP1,
KLF3, PNPLA2, CHST14, ZFAND2B, RBM18, PYROXD2, ASPSCR1, SHISA4, LY6G5C, PPP1R18, HERPUD2, GFER, TMEM160, KLHL28, REC8, MOB3C, ARHGAP19, MNT, PRR7, RNF187, TIMM29, PRMT2, SYTL1, LRRC23, LRFN1,
TRIM62, EIF2AK1, PHF20, STX5, TMEM170A, FAM120AOS, IKBIP, PRIMPOL, SCYL2, MKRN1, DDX42, TM7SF3, ZRSR2, ATG16L2, ABHD17A, PPID, SMARCC2, CEBPB, CRADD, KCTD18, SRSF9, MIEF2, ZNF688, SERF1A, MAP2K2,
RTN4, NFKBIB, TREX2, EXOC3, HIC1, TGFBRAP1, SLC2A13

Gene class: Blood expression cluster 45: Eosinophils - Unknown function
